Organism: Homo sapiens
Source: Harmonizome dataset GO Cellular Component Annotations 2015
Set type: cellular component

Genes (23):
MRPL43 MRPL20 MRPL34 MRPL32 MRPL48 MRPL28 MRPL9 MRPS14 MRPL51 MRPS12 MRPL35 MRPL18 MRPS22 DAP3 MRPL57 MTG1 MRPL39 MTG2 MRPL40 MRPL13 MRPL37 MRPL11 MRPL49

Set: organellar ribosome
A ribosome contained within a subcellular membrane-bounded organelle. (Gene Ontology, GO_0000313)
Link: http://amigo.geneontology.org/amigo/term/GO:0000313
